Factor: ZBED5 (zinc finger BED-type containing 5)
Species: Homo sapiens
Database: GTRD 20.06
Method: at least one ChIP-seq meta-cluster of the factor in the promoter, -1000 to +100 bp from the transcription start site

Bound genes (1769):
HHATL, MIR7-3HG, RCN1, E2F3, DRG2, INTS12, TMC8, COQ10A, TUBB2A, MAPKAPK3, CISH, UBE2D4, ZNF669, ENSG00000270419, BICDL1, DGAT2-DT, RRP15, NET1, GTF2A2, ENSG00000249240, MGAT2, MAZ, TMEM272, FBXL17, RBFA,
KRR1, ID2-AS1, HTR1A, SVBP, ZNF232-AS1, TLCD1, CDH23, RPLP0, MCU, DIMT1, EFHD2, ACAD9, DIS3, EXOC3L1, PLXNC1, CYB5R4, FANCG, ATP6V1A, CAMK2B, AC005224.1, EXOSC3, DPY19L2P2, MAPK9, PHF3, ENSG00000263293,
SNORD60, XRCC5, ERN1, TMEM181, STX18-AS1, ATF1, UBAP2, MEX3D, LACTB2, AC139530.1, VPS28, ENSG00000227036, ALKBH4, JADE1, CRYBB2P1, INSM1, RTTN, WDR31, MRPS28, NOP14, SMAGP, GPR6, DHX8, HDIP1, FAM222A-AS1,
EZH2, PPP4R2, RN7SL688P, MLXIPL, AC002470.1, RTEL1-TNFRSF6B, MRPL35, RBBP6, H6PD, AL138995.1, TP53INP2, USP19, LZIC, PRCP, ENSG00000267314, MED15P9, EEA1, ID3, PKDCC, CLIC1, ST7-OT4, UBE2K, RPUSD4, GCFC2, B3GNT3,
GABARAP, MIX23, NSFL1C, ZNF583, VGF, TENT2, STMN3, NPIPB2, ENSG00000144455, DENND6B, SLC8A2, UGDH-AS1, PAQR4, PELATON, RPL13P5, GPR78, PAFAH2, SLIRP, ANXA4, HDAC5, XPOTP1, STMP1, PPFIA3, TACO1, RANBP3-DT,
ANKRD40, PLEKHM3, DUS2, H3-3B, MARCHF5, CDAN1, TECPR1, PTDSS1, HDGF, VTI1B, USE1, RNU4-1, ZNF773, RNF19B, ZNF517, FUT3, KRCC1, UGDH, LINC03100, AC025048.1, PGF, CLPP, TEKT3, ENSG00000198211, AC009126.1,
PIDD1, GSX1, FRG1BP, CCT6A, RTEL1, ISCA1, SYN1, EEFSEC, LOC100996660, BTG2-DT, MIR153-1, ID2, RIC8A, ENSG00000186301, B4GALT3, TMEM268, AMER3, EVI5, RPL36AL, ASXL1, GPR152, MAPK9-DT, DHCR24, HOXA10-HOXA9, C5orf63,
KCNC3, NAGK, R3HDM2, NSG2, TFDP2, NPM3, OSBPL3, HIST1H3B, PNPLA2, ZDHHC6, PTBP3, RESP18, SNHG32, TUT1, HMMR, NDUFS3, CFL2, HS3ST3B1, SLC35E2B, ENSG00000229388, EFHD1, HRH3, ST7-AS1, TOR1A, NDEL1,
NME6, ENSG00000260093, SEC14L1, TTC19, LRWD1, LLGL2, N4BP2, CD164, GOSR1, ENSG00000280129, LHX3, SCRIB, SLC27A5, GARS1, ZBTB8B, FASTK, SLC22A31, HMGCS1, TVP23B, SLBP, GATB, SLC16A3, KANSL1, GOLIM4, BPHL,
ENSG00000273047, SNORD49A, STK35, ENSG00000236255, TSEN54, TUBA3FP, EMC1, SNORD54, ZC3HC1, TDG, LINC01586, RPS20, HNRNPD, LRP6, HIF1AN, SFSWAP, PRDX1, NR4A2, ZNF767P, BCL7C, SNORD48, SLC16A5, POLD3, METTL15, THAP4,
MCPH1, ENSG00000253299, ENSG00000260493, SSR4P1, DCP1B, PDCD2L, WDSUB1, IGF2R, PNMT, MAPK8, HEXD, ZSCAN16-AS1, DNAH14, FAM162A, MFSD11, AC016257.1, EBLN3P, PIGO-AS1, TBL3, MMAB, ADAM22, RASSF3-AS1, IFT74, H2AC17, MIS12,
NIPA1, KIF16B, ENSG00000158169, HERC3, GNPAT, ENSG00000275674, ENSG00000258457, SMARCD2, RASSF3, TTC4, PEDS1, PDE4C, DYRK4, HAX1, TRIM26, CERS6, MIR5588, ACAP2, AC025287.2, SLC35D4, MTR, LIMS1, DERL2, AURKAIP1, SEZ6,
ENSG00000277108, SERPINB9, RWDD3, GSDMD, RHEB, SLC25A10, ZFAND5, TSSC4, EXT2, CHROMR, OTOP2, CILK1, TTYH1, SUGT1P1, COPE, RPS29, GADD45A, WFDC3, LOC100652758, RNH1, ABHD5, RNA5SP60, TRIP4, AC010761.2, ODC1,
AC117394.2, CNNM4, NCK1, LOC105376060, NME1, LOC124907890, RNF141, CDC16, ANAPC16, BSX, ITGA3, MCM6, MRPL3, GTF3C3, MPV17, SESN2, ENC1, CEP19, MAT2A, GSTZ1, NMRK1, HLF, MSTO1, IFT56, POMGNT2,
SLC38A1, ACP2, CISD1, RANBP6, NOL10, AFG3L2, VPS72, ENPP3, LOC124904048, LEMD3, QKI, SLC12A1, NELFB, TRAPPC9, ENSG00000224916, DUS1L, BRAT1, PPP1R9A, ENSG00000262879, TIRAP, ENSG00000269307, LINC01607, ZNF529, SOS1, WASHC4,
NUDCD2, DNM1, FBXO34-AS1, SPTBN1, MAGOH-DT, MTRF1L, AC245140.1, ENSG00000225138, ENSG00000278050, MTRR, FAM217B, UBE2C, ENSG00000260352, WDR37, TRNT1, KCNK12, CTNNAL1, CRY2, R3HDM2-DT, NT5DC2, NRP2, HMGA1, SNORD12C, H1-4, POP1,
ENSG00000228274, ITGB3BP, ABCF1, AGK, BNIP2, ENSG00000269637, LINC00485, RMRP, DHDDS, NUP214, ENSG00000258186, HYLS1, PIEZO1, HAPSTR1, CLPB, HACD1, ASPH, KCNC1, MROH8, LINC01703, SEZ6L2, CDC27, ASCC1, MGME1, FMNL3,
QSER1, ZFAND2A, GTF2IP4, LINC03051, MIR4470, SMARCAD1, RN7SL1, KDM3A, HAUS4, THAP1, COQ8A, OGFOD3, LYZ, WDR12, PA2G4, RAB32, ZNF778, ENSG00000248334, NAA20, THADA, STX4, MLLT1, GADD45GIP1, ANO7, CPLX2,
DNER, GPNMB, ZNF609, SAMD4B, PRUNE2, ZNF549, TEFM, AC073508.3, SNAP25-AS1, YTHDF2, AC114401.1, ENSG00000249572, MFF, NBN, AL034428.1, BET1L, PTP4A2, ENSG00000273432, FAAP20, SMARCE1, EZR, S100PBP, ARHGEF37, RBM12B-DT, PARK7,
ENSG00000267001, IFT54, ENSG00000283196, ANKRD34C-AS1, ZSCAN12, TRAF7, NCOA3, MEAF6, CETN3, ZNF451, MCRIP2, COBLL1, PELI2, CLOCK, CEBPB-AS1, AC010997.5, PPP1R3D, ENSG00000196826, SEMA3F, GLIS3, H4C3, SLC25A28, NSMCE4A, VCPKMT, ZNF569,
ELAVL1, FYTTD1, RN7SL832P, BFAR, CASD1, FIP1L1, YKT6, JPX, ANAPC11, SMG1P3, SAR1A, SLX9, BAG6, RMP64, AGK-DT, ZNF391, MAP2K2, RBM18, MAPK6, CAMKMT, UNC13A, ADAP2, DSTYK, ENSG00000233396, NOXA1,
FGFR4, ENSG00000258539, ZFAND2A-DT, ENSG00000280440, HHATL-AS1, ORMDL1, ALKBH1, DAZAP2, RUBCN, BABAM1, MAPK11, ENSG00000245910, CKLF, URGCP, HOXA4, MRPS25, SART1, ENSG00000272921, CDC25C, KBTBD4, USP27X, HLCS, AFMID, ZFYVE21, LINC01547,
RPL31, SDAD1, KATNA1, NME1-NME2, TTC12-DT, TXNL1, NEAT1, ELP4, NUF2, ENTPD5, TMEM109-DT, AL359711.2, WDR6, DONSON, RARS2, MRRF, AC007881.3, SEC24B, VPS39, DGUOK, PRSS27, LIME1, GPN1, DHFR, CCDC57,
MTMR9, ENSG00000278144, ENSG00000282278, TAF15, H3C12, ABCB6, MMP15, ENSG00000227110, ISG15, SNRNP27, TIGD1, ENSG00000253390, TAF11, WDR43, SEC63, RAD9A, C1QBP, ZNF799, ENSG00000260007, LOC100505942, CD300LG, AJUBA, KCNS2, MAP4K3, WDR11,
TMEM50B, SCGN, ENSG00000213888, MSRA, AC012313.9, LINC00680, RNVU1-28, TPD52L2, HSD17B12, TMEM231, COPS7B, VAMP1, CETN3-AS1, SNORA14B, DEXI, RNVU1-6, SLC25A25, SLC22A23, AL137060.3, NUP153, PGM1, ENSG00000249746, FAR2P3, ENSG00000255921, ZNF778-DT,
EIF1AD, EXD3, TARS2, EXOSC9, NMBR, CNN3, DEDD, YPEL1, COPZ1, ENTPD1-AS1, USH1G, MTHFD2L, BCAT1, PHLDA1, PARD6B, DGAT2, MEMO1, PCSK1, PRDX4, RESF1, ZNF441, ALDH2, ITPRIPL1, GEMIN7, GRM2,
SOCS4, ASAH2B, ENSG00000273571, ENSG00000274430, DRC4, RPP40, ENSG00000228782, TVP23C-CDRT4, CDIP1, TOMM22, FBXL14, AC132872.1, CHD6, H2BC7, ARHGAP11A, CALCOCO1, NOC2L, ACAT1, GPX2, AP002478.2, ENSG00000262660, ARF5, RNU6-1276P, CCDC88A, AL137802.2,
APOA2, NSL1, TVP23C, ANKRD52, LSM7, C11orf68, RAB13, ZNF232, CCNC, CZIB-DT, EBPL, SPTBN4, DNAJB14, ZNF212, XKR9, PIGK, LIPT2, TIPE1, ZNF23, PDK2, DOLPP1, MASP2, RIF1, GALE, PSMF1,
KDM2A, PMPCB, RNF227, AL451007.2, FAM20A, UBE2D2, NUP54, CALB1, FASN, PBX3, RWDD3-DT, KLHDC2, MTERF3, SRSF11, SLC7A5, RNF130, ENSG00000186184, LTBP2, ENSG00000279140, GNAI2, ZNF570, ENSG00000257800, FAM21EP, USPL1, SPSB1,
CCT8, KPNA2, LINC00494, MRPS31P5, RNU4-2, ENSG00000223935, PGBD5, ENSG00000254553, NMD3, RITA1, HOMEZ, VPS13C, NDUFA11, OSBP2, FBXO34, CAAP1, ORC2, CALM1, PDIA3, ATIC, SMAP2, BCAR3, AC090360.1, MAML3, GLTC1,
PGGT1B, TRAK2, MT1E, ENSG00000237436, OXSR1, NCK1-DT, ENSG00000273596, EXOSC4, E2F6, C2orf72, LTV1, PLSCR4, ENSG00000259235, ZNF786, MNAT1, SYP, DNAJA2-DT, HES4, RPL6, DDX19A-DT, CD274, TRIM67, CAMTA1, SMIM26, DDX49,
ENSG00000277602, NDUFV2-AS1, RPL13A, GATAD2A, BCCIP, TMBIM6, SNHG17, STAT4-AS1, TOR3A, SAFB2, APOF, SHC1, ENSG00000120709, TMEM87B, ZNF774, PIGO, ISCA2, SRARP, RMND5B, AC079305.1, MED23, FBXO38, ABCA17P, POLR1F, TRAF4,
MRPL37, COX7C, TGIF1, GLRA1, EHHADH, GDE1, RPRD1B, PECR, AKAIN1, MRPL39, IPO11, FABP1, HMGB1, AKIRIN1, WASHC2A, ENSG00000276784, ALG1, NR1H3, MIR1302-3, LOC124903852, ANO10, AP3B2, NDUFAF8, EIF3H, UROS,
PTGES2, TMEM107, DNLZ, ERC2, TM7SF2, BRF2, VTI1A, ENSG00000276141, CREB1, SNX21, HSD17B11, LOC127814295, USP4, HDAC2, DPH6-DT, RPH3A, TENT5B, ZNF24, COL9A2, ENKD1, HRAS, ZBTB38, ENSG00000258101, ENSG00000105889, GTF3C4,
CATSPER2P1, H2AC7, LNX2, AP001178.1, LHFPL5, GPSM2, GUCY1A2, MIDN, VMAC, CUL4A, ABCE1, ENSG00000270299, GDAP1, HCG9, PARP16, KCNG3, SLC25A6, BAIAP2, TTC12, NPRL3, ERMAP, EEF1A1, UBE2Q1, EXOSC6, ENSG00000260475,
SRA1, NUDT6, PLA2G12A, IDI1, TRAM1, ENSG00000238290, TJP1, EIF4G1, SNX1, MOSMO, ENSG00000196295, MRPL12, LYRM2, LIN28B-AS1, DNAJA2, MSH5-SAPCD1, SRRM3, RNF114, SAR1B, TASOR2, NRBP1, AKR1B1, ACTL6B, POTEF, TMEM222,
ABCA3, EIF2D, RCE1, ZBTB45, ZNF740, RAD51C, ENSG00000279650, AL139099.4, TUT7, AGPS, ZFY, PPP6R1, VDAC3, ROR1, ENSG00000283352, NUP107, TSPAN10, PCLAF, HTR5A, SGK3, E2F1, OPRL1, NPDC1, MICU2, AL353771.1,
ENSG00000281010, ENSG00000223799, PPM1H, PLAC8, TRMU, SCG3, FSAF1, ENTPD4, NBEAL1, ENSG00000280671, RCOR3, RBL1, AC245014.3, CSNK1A1, ZNF337-AS1, EPB41L4B, AC245052.1, APOC2, CEBPG, ZSWIM7, MON2, MED17, RDH14, AFDN, ENSG00000181135,
AL358933.1, RANBP3, AC009961.1, UQCC6, CBLL1, CKS1B, TTC6, ATG12, AC016738.1, POLR3D, USP40, ENSG00000169093, FUT6, MAPK6-DT, RPS9, HSPH1, POGK, ADD1, TNIP2, CROCCP2, ENSG00000272679, SNORA16A, PREPL, TUBA1C, BAIAP2-DT,
IL10RB, MARCHF7, SCAMP5, SLC34A1, ROCK2, SLC2A4RG, NDUFAF1, MARK3, USP10, CDC42SE1, AGBL5, AGPS-DT, FSTL5, EIF4E2, EDC4, NOC3L, RGS5, MCM4, SPPL2B, AL359878.1, RXFP3, TCF25, NABP2, PIP4P2, SURF1,
PPP1R12C, POMT2, APLP2, CPEB3, EFR3A, IL4I1, ENSG00000261514, CDKN2AIP, MLNR, MTA2, THOC3, DNAJC28, RPL14, CZIB, NPPB, RBM28, LINC01664, SVOP, DNAJC7, STYXL1, AC083843.2, ENSG00000271040, COX18, ATP8B3, DDX31,
COPS6, XRCC3, TMEM106B, ABT1, ENSG00000223725, BMS1, SP3, BLM, VSX1, UAP1, FAIM2, MST1, KCNJ11, SPTSSA, LINC02777, ECHDC1, TMPRSS3, ENSG00000260742, C11orf65, TTI1, PYURF, ZNF425, SLC1A5, CTU2, HAUS7,
ELOVL1, ENSG00000228816, AGO3, ACTB, TATDN3, IL5RA, ADAT2, NUP62, NAA50, PNPT1, CDHR2, C21orf91, BANF1, VWC2L, ANAPC10, AC083880.1, AC006157.1, ENSG00000256407, EIF6, PLCH1, PRIMPOL, TOR4A, ZNF326, EIF2B3, GABBR1,
POR, APBB2, SNHG12, ABCC2, MOGAT1, CYB5R5, LOC124903667, BCKDK, PTPRN, PRKDC, DIDO1, CCDC124, ARRB2, AC078846.1, MRTO4, RNVU1-14, KCTD13, RPN2, SNX4, HPD, SRCIN1, TTC22, VEZT, STX18, LINC02256,
ENSG00000271853, ENSG00000213204, RGS19, SNRPC, MKRN2, NAPA, DNAJC11, AHDC1, RERE, PGS1, ATXN2L, NR4A1, NPLOC4, TCEA1, EEF1AKMT2, ENSG00000229582, TMEM220, MARCHF4, PPIA, TYMS, GINS2, SNTG1, PFKFB3, TPH2, PDE6D,
OSTF1, C14orf93, JAGN1, PMS1, AXIN2, ENSG00000223349, AARS2, IQGAP2, EP300, OPRM1, CCDC25, GRM1, AC106874.1, SLC25A34, PARVA, H4C12, NR1D1, RUVBL2, FAIM, SOCS1, GDPD1, MKKS, TBC1D19, FGD6, NEPRO-AS1,
ENSG00000254929, SNHG11, ZNFX1, ENSG00000235214, LRRC23, SREBF2, PATZ1, WWC2-AS2, TAF12, SURF2, DNTTIP1, ASH2L, LINC01970, GRK4, AC103952.1, AC097532.2, AOPEP, IKZF3, ASNSD1, NFE2L2, TRIM37, ENSG00000270435, AL031665.2, AL136376.1, NAE1,
GOLGA8B, RBP4, PNKP, ENSG00000247324, ABHD13, ENSG00000228175, GIT1, AZIN1, BPTF, ZCCHC2, ENSG00000228132, ERRFI1, RETSAT, ZNF30, TPCN2, NDFIP2, SMARCAD1-DT, DUSP7, FOXQ1, TXLNG, STK10, STAU1, PYGB, ADGRB3, ASTE1,
WDR74, PXN-AS1, ENSG00000270876, MINK1, RRBP1, LTO1, ACSL6, COMMD4, TOMM34, PARAIL, GPRIN1, GTF3C5, ENSG00000260608, ARHGAP42, CRELD1, MARK4, EPB41L5, RSAD1, UNC119, H2BC17, YIF1A, PGRMC2, FUS, PPM1G, RAD23A,
ZNF398, LMF1, ADSS1, TM9SF1, TMEM169, ATF5, BRI3, EFCAB13, USP36, COIL, WDR11-DT, C7orf57, WDR70, LUC7L2, SLC25A12, HES1, PIGC, DPH7, CDC42EP1, OSCP1, CHTOP, CCNL1, COMMD1, SSR2, EPHB4,
TPST1, RIDA, SHCBP1, ENSG00000257135, ATP5ME, INTS14, BBS2, SLC9A3-OT1, OAT, SLC44A1, NT5DC1, TUBGCP3, MAGOH, AFG2A, GPR158, TNNC2, IST1, LMBR1, PPP1R3C, RPL37, SIRAL1, UBE2V1, AL139286.2, ZYG11A, G3BP1,
MIR7-3, IRAG1-AS1, NUP58, ATG4B, STAU2, SNAP29, SPIDR, AC015849.2, LACTB2-AS1, MIR320A, LYPLA2, VRK3, HDDC3, DENND11, CEBPZ, UBE4A, ZFAS1, CCDC121, CEACAM16-AS1, CXXC5, ACOT7, MTA3, PIGX, PEDS1-UBE2V1, GCC2-AS1,
UBXN2A, YARS1, PTPN11, SAFB, STAM2, SLC18B1, LHFPL4, TGFBR3, MSH5, NORAD, PLGRKT, NCOA5, SSR3, PSCA, TARS1, HLTF, IMMP1L, ENSG00000247735, TM2D1, CKLF-CMTM1, ENSG00000226314, LRCH3, HERC2P2, BTBD9, AL356652.1,
ARL5A, KCNQ1OT1, COX6B2, AHSA2P, AEN, ALYREF, ZFPL1, UNC80, FLJ38576, SRSF2, PSMD3, C15orf40, MVK, SCAF11, ARID1A, OIP5-AS1, MFF-DT, DPY19L4, ENSG00000259699, AP3S1, AC233992.3, HPS4, CFAP410, MT1F, RMDN2,
MSL2, MRPL58, AC009133.2, ZNF781, COG7, LOC102723324, SOCS7, VAC14, RNF14, TEX14, NKAIN1, AP1B1, GRIN1, SNIP1, TMEM117, RNF32, KRI1, ENSG00000272277, BMPR2, AC098614.1, CLCN7, STK25, PTMA, MIR9-3HG, LMCD1,
EP300-AS1, NUBP1, FEZ2, CCZ1B, MRM2, ING5, MSH3, AC024267.6, ZNF805, CDCA5, MARCHF8, GOLGA8A, HEBP2, FANCA, HNMT, SMG1, PRLHR, COPS9, TBX6, KIRREL3, SNHG29, ELMOD3, ANGEL1, ACYP2, MPC1,
C16orf86, SLC24A1, UFC1, CDH24, AL590787.1, ENSG00000260213, MTF2, ENSG00000198948, NEK11, CIZ1, AC016773.1, FOS, CPSF1, MTMR2, SPAG4, ACSL3, TUBGCP5, CACNG6, AP003068.1, AL138831.2, PYCR1, STOM, CT62, XTBD1, KPNA5,
ENSG00000262728, MAPK13, GTPBP4, PLEKHO2, ACTN4, PCID2, NUB1, RNVU1-31, ANKRD12, PRIM2, GPATCH11, EIF1, LARP1B, IL9, TMEM14A, TAF1D, MDH2, EBAG9, TFDP1, KCNB1, SRRD, CCSAP, CASP3, ZNF529-AS1, SUFU,
SYT7, EIF3K, ENSG00000247199, DHRS4L2, SEC14L5, SMIM13, CCDC92B, CES2, ACSS2, FOXA1, COX16, NDFIP2-AS1, DAG1, ACTR5, SNORD118, GLS2, ENSG00000261002, FHAD1, HEY1, FRG1HP, FRG1CP, SLC39A13, RNF123, PEX5L, TUBB4B,
STAT1, ARMC9, ALG14, DDX39A, ENSG00000274760, LZTR1, RARA, MRPL40, NCEH1, DTWD1, FAM131A, DDX19A, P2RY2, ENSG00000257839, KIAA1958, MTIF3, AL031848.2, ENSG00000253603, SLC38A2, NFATC3, TK1, MAHAC, GRPEL1, BCAT2, MRPS15,
MAP3K10, LINC01558, EDF1, TK2, RAP1B, ANXA5, IFT88, TAF1B, CTXN2, ZBTB40, NDUFAF7, PKMYT1, RNVU1-19, CHRNB2, PFKFB3-AS1, CYP4V2, ADPRS, USB1, TMED7, ORC3, SNRNP70, ZFP30, LOC100507250, TIMM44, ENSG00000259251,
METTL22, CYP2E1, NECAB3, ASPHD1, ENSG00000253320, LUZP1, PI4KA, PGBD1, RBM12B, GRIA2, ENSG00000233203, SNRPB2, ITPRID2, RIPK2, LINC01124, DENND2B, NEUROD4, MESD, UBE2D3, PIK3R1, OGDHL, RPL39, NGRN, CCDC183, TMED7-TICAM2,
DBP, P2RX6, UTP11, ENSG00000154874, WDHD1, RAP2B, LOC107984851, AL360270.3, ENSG00000228242, CGRRF1, SHQ1, ZNF473, STARD7, MYO1A, ENSG00000255508, ALDOA, AC091212.1, NPC2, ENSG00000259788, NOM1, MGAT4A, DTD1, MAPKBP1, GYS1, PPARG,
POLR2J4, RASIP1, TMEM39A, ALG8, MAGEF1, KMT5B, TBL1X, ENSG00000266824, SENP5, KLF11, MPST, AKAP10, PPP5C, ENSG00000220804, CTNNB1, PEX3, FOXN3, PNRC1, RN7SL521P, ENSG00000004866, SPOP, PSEN1, ILKAP, CLN6, AP5Z1,
IFFO2, MAPK8IP2, LNPEP, PPP1CB, TMEM14C, SLC39A3, EIF3B, ALCAM, TLCD3B, ISLR2, NDUFAB1, ATP1A1-AS1, MAN1C1, MGA, SLC47A1, NDE1, DPH6, PPM1N, SCRT1, CRTC3-AS1, BARHL1, AC145285.3, LIG4, ABCB10, VARS1,
VRK2, TMEM220-AS1, AP001062.2, KCTD21-AS1, PSTK, ZNF821, HS3ST2, LGALSL, PRDM10-DT, RN7SKP114, DCBLD2, PPIL2, ENSG00000279609, TMEM242, JRK, CTCF, TALDO1, NUDT1, SP5, PSMB4, VTA1, NUCLEOLIN, DLGAP4, SMG1P1, SNX29,
ENSG00000277830, STRADB, ZER1, ALKBH2, LEPROT, MGAT5B, RNF41, Y_RNA, KCNH6, CHAMP1, GID8, FASTKD3, UTRN, IMPA1, CDR2, ENSG00000258633, UPF1, TEPSIN, FANCI, THBS1, LEPR, TMEM179, KIAA1755, SREK1, RGMB,
TBKBP1, RMP24, PSPH, CSAD, TUT4, PRMT5-DT, RPS7, CEP295, NXF1, ENSG00000230185, GTF3A, MRPL44, NXPE3, MTERF4, MAP4K3-DT, CCM2L, TOP3B, GSR, POLR2J, RBPJ, POLR2C, TSPAN14, NDUFS8, ENSG00000197536, NR3C1,
IQCN, RFC2, ADNP, ENSG00000272677, ZNF592, ENSG00000105793, ZNF319, RNU7-27P, ROCK1P1, NMNAT1, ENSG00000215878, C19orf73, CUL7, MAP2, FAM227B, IRF1, BBOF1, TIPIN, LOC100131496, GLI4, ENSG00000237854, GLDC, ZNF564, ACOX3, CBX4,
ATXN7, BTG2, ADSL, LOC105370103, METAP1D, AC010997.3, THSD4, LUC7L, SLC9A1, CTSB, MAP4K4, HUS1, RNF166, ENSG00000279446, AC011445.2, IFT74-AS1, CASKIN2, HIRA, GSTCD, GLIS2-AS1, MIS18BP1, KHSRP, CIAO2B, WDR7, STAT3,
PTPRS, ENSG00000228624, ZNF782, METTL5, PARN, PNN, SEC1P, ANAPC7, PIBF1, ATMIN, KEAP1, LRRC59, C17orf75, PRMT5, LAMP1, MAP4K1, ENSG00000280607, SNX5, DRAP1
